GO term: post-embryonic hemopoiesis
Species: Danio rerio
Database: Gene Ontology annotations
Description: The stages of blood cell formation that take place after completion of embryonic development.
Identifier: GO:0035166
Synonyms: post-embryonic haemopoiesis
Parent terms: is a hemopoiesis; part of post-embryonic development
Aspect: biological process
Evidence codes: IMP mutant phenotype

Genes annotated directly (1):
- trim33 (tripartite motif containing 33): acts upstream of or within, IMP PMID:15314655
